Organism: Homo sapiens
Source: Alliance of Genome Resources disease annotations
Evidence codes: IAGP association of genotype and phenotype; IEA electronic annotation; IEP expression pattern

Associated genes (10):
- PDGFRA (platelet derived growth factor receptor alpha): marker, IEP PMID:11994382; IEP PMID:11920744
- PDGFA (platelet derived growth factor subunit A): marker, IEP PMID:11994382
- PDGFRB (platelet derived growth factor receptor beta): marker, IEP PMID:11994382
- PRMT5 (protein arginine methyltransferase 5): marker, IEP PMID:17437848
- PDGFB (platelet derived growth factor subunit B): marker, IEP PMID:11994382
- CGA (glycoprotein hormones, alpha polypeptide): marker, IEP PMID:16007123
- INHA (inhibin subunit alpha): marker via orthology, IEA based on Inha (Rno)
- FLT1 (fms related receptor tyrosine kinase 1): marker, IEP PMID:14517422
- ESR1 (estrogen receptor 1): marker, IEP PMID:17656605
- LHCGR (luteinizing hormone/choriogonadotropin receptor): implicated, IAGP PMID:11857565

Disease: Leydig cell tumor
A sex cord-gonadal stromal tumor that secretes testosterone characterized by excessive proliferation of Leydig cells located in ovary or testicle.
Identifier: DOID:2696
Synonyms: interstitial cell tumor; interstitial cell tumors; Leydig cell neoplasm
Parent terms: is a sex cord-gonadal stromal tumor
